EMID1 (Homo sapiens): relations recorded in MSigDB transcription factor motif sets

EMID1 has its expression controlled by ATP12A; HAND1; LEF1; NR1H4; PAX4; SMAD3; VDR.